familial hyperinsulinemic hypoglycemia 5
Caenorhabditis elegans, Alliance of Genome Resources disease annotations

A hyperinsulinemic hypoglycemia characterized by autosomal dominant inheritance of postprandial hypoglycemia, fasting hyperinsulinemia, and an elevated serum insulin-to-C peptide ratio that has material basis in mutation in the INSR gene on chromosome 19p13.

Identifier: DOID:0070220
Synonyms: HHF5; hyperinsulinemic hypoglycemia due to INSR deficiency; hyperinsulinemic hypoglycemia due to insulin receptor deficiency; hyperinsulinism due to INSR deficiency
Parent terms: is a autosomal dominant disease; is a hyperinsulinemic hypoglycemia
Evidence codes: IEA electronic annotation

Associated genes (1):
- daf-2 (Insulin-like receptor subunit beta;Protein kinase domain-containing protein;receptor protein-tyrosine kinase): implicated via orthology, IEA based on INSR (Hsa)
